Relations of Homo sapiens ITGBL1 in curated interaction databases, through Pathway Commons

ITGBL1 interacts with HNRNPH1 (BioGRID) [PMID 26760575]; SHANK3 (IntAct/BioGRID) [PMID 21653829].